Relations of Homo sapiens PIERCE2 in curated interaction databases, through Pathway Commons

PIERCE2 interacts with QRICH1 (IntAct/BioGRID) [PMID 32296183].